CD8 T cells, Blood
Mus musculus, singleCellBase

Subtypes: Exhausted CD8+ T cells
Papers: Murine HSCs contribute actively to native hematopoiesis but with reduced differentiation capacity upon aging | PTPN2 regulates the generation of exhausted CD8 + T cell subpopulations and restrains tumor immunity | TCF-1-Centered Transcriptional Network Drives an Effector versus Exhausted CD8 T Cell-Fate Decision | Immune checkpoint modulation enhances HIV-1 antibody induction
Tissue: Blood

Markers, PMID 30561324 (1):
- CD8

Markers, PMID 31527834 (1):
NA

Markers, PMID 31527834 (1):
NA

Markers, PMID 31527834 (1):
- NA

Markers, PMID 31527834 (1):
- NA

Markers, PMID 31527834 (1):
- NA

Markers, PMID 31606264 (1):
- NA

Markers, PMID 31606264 (1):
NA

Markers, PMID 32075963 (1):
Cd8a
